microRNA set: maintenance of protein location
Species: Mus musculus
Database: miEAA, miRPathDB GO Biological process mature

microRNAs (2):
- mmu-miR-133a-3p
- mmu-miR-133b-3p
